# chromatin organization

Organism: Candidozyma auris
Source: Gene Ontology annotations
Aspect: biological process
Evidence codes: IEA electronic annotation

The assembly or remodeling of chromatin composed of DNA complexed with histones, other associated proteins, and sometimes RNA.

Genes annotated directly: acts upstream of or within, IEA (7):
- B9J08_000133
- B9J08_000752
- B9J08_001693
- B9J08_002458
- B9J08_003996
- B9J08_004647
- B9J08_005074

Further genes annotated to more specific terms (61):
ACT1, B9J08_000628, B9J08_000651, B9J08_000704, B9J08_000855, B9J08_001093, B9J08_001173, B9J08_001192, B9J08_001302, B9J08_001346, B9J08_001349, B9J08_001557, B9J08_001649, B9J08_001735, B9J08_001972, B9J08_002059, B9J08_002072, B9J08_002085, B9J08_002224, B9J08_002850, B9J08_002917, B9J08_003255, B9J08_003368, B9J08_003381, B9J08_003426,
B9J08_003509, B9J08_003554, B9J08_003645, B9J08_003814, B9J08_003861, B9J08_003876, B9J08_004234, B9J08_004306, B9J08_004401, B9J08_004402, B9J08_004585, B9J08_004747, B9J08_004853, B9J08_005053, B9J08_005059, B9J08_005192, B9J08_005368, CJI97_000038, CJI97_000051, CJI97_000873, CJI97_001324, CJI97_002263, CJI97_002264, CJI97_002474, CJI97_003443,
CJI97_003444, CJI97_004027, CJI97_004299, CJI97_004698, CJI97_005228, CJI97_005229, CJI97_005599, GCN5, HSP90, RPB2, RTT109

Identifier: GO:0006325
Synonyms: chromatin organisation; establishment of chromatin architecture; establishment or maintenance of chromatin architecture
Parent terms: is a cellular component organization
Child terms with annotated genes: nucleosome assembly (14); chromatin remodeling (57); CENP-A containing chromatin assembly (7); heterochromatin organization (21); chromatin looping (3); nucleolar chromatin organization (2)
